Organism: Homo sapiens
Source: Human Phenotype Ontology gene annotations

Genes with this phenotype in their diseases (1):
- MCTP2 (multiple C2 and transmembrane domain containing 2): Distal deletion 15q syndrome (ORPHA:1596, occasional)

Phenotype: Double outlet right ventricle with doubly committed ventricular septal defect and pulmonary stenosis
A double outlet right ventricle with a subaortic ventricular septal defect (a hole between the two bottom chambers (ventricles) of the heart), that extends anterosuperiorly and are closely related to the pulmonary artery as well, are considered to be doubly committed. There is associated pulmonary stenosis, the abnormal narrowing or constriction of the pulmonary artery, in the main pulmonary artery and/or in the left or right pulmonary artery branches.
Identifier: HP:0011651
Synonyms: DORV with doubly committed VSD and pulmonary stenosis
Parent terms: is a Double outlet right ventricle
